Curated Gene Ontology annotations of one organism
Evidence codes: EXP inferred from experiment; IDA direct assay; IMP mutant phenotype; ISS sequence or structural similarity

cytoplasm (cellular component, GO:0005737)
- VEL1 (Developmental and secondary metabolism regulator VEL1): located in, ISS
- cdc123 (Translation initiation factor eIF2 assembly protein): located in, ISS
- yae1 (Protein yae1): located in, ISS
- atg4 (Probable cysteine protease atg4): located in, ISS
- VEL2 (Velvet complex subunit 2): located in, ISS
- atg1 (Serine/threonine-protein kinase atg1): located in, ISS
- sfh5 (Phosphatidylinositol transfer protein sfh5): located in, ISS
- dus3 (tRNA-dihydrouridine(47) synthase [NAD(P)(+)]): located in, ISS
- TRE1 (Cytosolic neutral trehalase): located in, ISS

endoplasmic reticulum (cellular component, GO:0005783)
- crh1 (Crh-like protein 1): located in, EXP PMID:33846308

endoplasmic reticulum membrane (cellular component, GO:0005789)
- atg2 (Autophagy-related protein 2): located in, ISS
- sfh5: located in, ISS

extracellular region (cellular component, GO:0005576)
- xyn11A (Endo-1,4-beta-xylanase 11A): located in, EXP PMID:20184750; located in, EXP PMID:16185656
- crh1: located in, EXP PMID:33846308
- lip1 (Secreted lipase 1): located in, EXP PMID:20565655; located in, EXP PMID:7609604

host cell cytoplasm (cellular component, GO:0030430)
- crh1: located in, EXP PMID:33846308

nucleus (cellular component, GO:0005634)
- VEL1: located in, EXP PMID:23118899
- yae1: located in, ISS
- atg4: located in, ISS
- VEL2: located in, ISS
- hog1 (Mitogen-activated protein kinase hog1): part of, IDA PMID:22352714
- LAE1 (Secondary metabolism regulator LAE1): located in, ISS
- dus3: located in, ISS
- mph1 (ATP-dependent DNA helicase MPH1): located in, ISS

phagophore assembly site (cellular component, GO:0000407)
- atg4: located in, ISS

phagophore assembly site membrane (cellular component, GO:0034045)
- atg2: located in, ISS
- atg1: located in, ISS

plasma membrane (cellular component, GO:0005886)
- AQP8 (Aquaporin-8): located in, EXP PMID:26527167

vacuolar membrane (cellular component, GO:0005774)
- atg8 (Autophagy-related protein 8): located in, ISS
- vma7 (V-type proton ATPase subunit F): located in, ISS
- BC1G_08418 (Vacuolar membrane protease): located in, ISS

vacuolar proton-transporting V-type ATPase, V1 domain (cellular component, GO:0000221)
- vma7: part of, ISS

vacuole (cellular component, GO:0005773)
- crh1: located in, EXP PMID:33846308

abscisic acid biosynthetic process (biological process, GO:0009688)
- aba2 (Cytochrome P450 monooxygenase aba2): involved in, IMP PMID:16820452
- aba4 (Short-chain dehydrogenase/reductase aba4): involved in, IMP PMID:16820452
- aba3 (Alpha-ionylideneethane synthase aba3): involved in, IDA PMID:30226766
- aba1 (Cytochrome P450 monooxygenase aba1): involved in, IMP PMID:15240257

effector-mediated activation of host programmed cell death by symbiont (biological process, GO:0034055)
- Bcpg6 (Endo-polygalacturonase 1): involved in, EXP PMID:24259685

eukaryotic translation initiation factor 2 complex assembly (biological process, GO:1905143)
- cdc123: involved in, ISS

iron-sulfur cluster assembly (biological process, GO:0016226)
- NAR1 (Cytosolic Fe-S cluster assembly factor NAR1): involved in, ISS

negative regulation of conidium formation (biological process, GO:0075308)
- Bccry2 (Cryptochrome DASH): involved in, IMP PMID:28667107

negative regulation of filamentous growth (biological process, GO:0060258)
- Bccry2: involved in, IMP PMID:28667107

peptide catabolic process (biological process, GO:0043171)
- BC1G_09514 (Leukotriene A-4 hydrolase homolog): involved in, ISS

photoreactive repair (biological process, GO:0000719)
- Bccry1 (Photolyase/cryptochrome alpha/beta domain-containing protein): involved in, IMP PMID:28667107

protein maturation (biological process, GO:0051604)
- yae1: involved in, ISS

trehalose biosynthetic process (biological process, GO:0005992)
- TPS1 (Alpha,alpha-trehalose-phosphate synthase [UDP-forming]): involved in, IMP PMID:16946258

3'-5' DNA helicase activity (molecular function, GO:0043138)
- mph1: enables, ISS

ATP binding (molecular function, GO:0005524)
- cdc123: enables, ISS

ATP hydrolysis activity (molecular function, GO:0016887)
- rrp3 (ATP-dependent rRNA helicase rrp3): enables, ISS
- mph1: enables, ISS
- spb4 (ATP-dependent rRNA helicase spb4): enables, ISS

aminopeptidase activity (molecular function, GO:0004177)
- BC1G_09514: enables, ISS

carboxylesterase activity (molecular function, GO:0106435)
- lip1: enables, EXP PMID:20565655; enables, EXP PMID:7609604

endo-1,4-beta-xylanase activity (molecular function, GO:0031176)
- xyn11A: enables, EXP PMID:16185656; enables, EXP PMID:20184750

endochitinase activity (molecular function, GO:0008843)
- crh4 (Crh-like protein 4): enables, ISS
- crh1: enables, ISS
- crh2 (Crh-like protein 2): enables, ISS
- crh3 (Crh-like protein 3): enables, ISS

epoxide hydrolase activity (molecular function, GO:0004301)
- BC1G_09514: enables, ISS

iron-sulfur cluster binding (molecular function, GO:0051536)
- NAR1: enables, ISS

mRNA dihydrouridine synthase activity (molecular function, GO:0106414)
- dus3: enables, ISS

magnesium ion binding (molecular function, GO:0000287)
- cdc123: enables, ISS

protein folding chaperone (molecular function, GO:0044183)
- cdc123: enables, ISS

protein serine kinase activity (molecular function, GO:0106310)
- atg1: enables, ISS
- hog1: enables, ISS

trehalose synthase activity (molecular function, GO:0102986)
- TPS1: enables, IMP PMID:16946258

zinc ion binding (molecular function, GO:0008270)
- BC1G_09514: enables, ISS

Organism: Botrytis cinerea B05.10
